Signature: Leukemia_Sanchez-Guijo08_17genes
Species: Homo sapiens
Database: GeneSigDB
Description: Supplementary Table 2f. Genes differentially expressed in Group A and Group B chronic myeloid leukaemia (CML) samples;  Genes involved in metabolism
Tissue: Leukemia
Study organism: Human
Platform: affy_U133A
Source paper: PMID 18722011, SuppTable2f1

Genes (17):
- DPYD (dihydropyrimidine dehydrogenase)
- PUDP (pseudouridine 5'-phosphatase)
- IMPDH1 (inosine monophosphate dehydrogenase 1)
- NCF1 (neutrophil cytosolic factor 1)
- IPCEF1 (interaction protein for cytohesin exchange factors 1)
- NPEPPS (aminopeptidase puromycin sensitive)
- PABPC4 (poly(A) binding protein cytoplasmic 4)
- EIF3J (eukaryotic translation initiation factor 3 subunit J)
- ABAT (4-aminobutyrate aminotransferase)
- THUMPD2 (THUMP domain 2 tRNA and snRNA guanosine methyltransferase)
- AHCYL1 (adenosylhomocysteinase like 1)
- FNBP1 (formin binding protein 1)
- GALC (galactosylceramidase)
- ACOX1 (acyl-CoA oxidase 1)
- PAIP1 (poly(A) binding protein interacting protein 1)
- PSMC2 (proteasome 26S subunit, ATPase 2)
- PI4K2A (phosphatidylinositol 4-kinase type 2 alpha)
